# deoxynucleoside kinase activity

Organism: Canis lupus familiaris
Source: Gene Ontology annotations
Aspect: molecular function
Evidence codes: IEA electronic annotation

Catalysis of the reaction: ATP + 2'-deoxynucleoside = ADP + 2'-deoxynucleoside 5'-phosphate.

Genes annotated directly (3):
- DCK (deoxycytidine kinase): enables, IEA
- DGUOK (deoxyguanosine kinase): enables, IEA
- TK2 (thymidine kinase 2): enables, IEA

Further genes annotated to more specific terms (1):
- TK1 (thymidine kinase 1)

Identifier: GO:0019136
Parent terms: is a nucleobase-containing compound kinase activity
Child terms with annotated genes: deoxyadenosine kinase activity (3); deoxycytidine kinase activity (3); deoxyguanosine kinase activity (2); thymidine kinase activity (2)
